# ZNF233 (zinc finger protein 233)

Organism: Homo sapiens
Source: ChEA3 tissue library, fibroblast
Content: genes co-expressed with the factor in samples of this tissue

Co-expressed genes (300):
OR13I1P LRRC74B POLN KLHL6 MCF2L2 STAG3L3 MTFMT RPS20P22 SIGLEC11 RP11-124D2.7 MTCO1P15 DLEU1 LRRC37A9P ETFBKMT RPL5P7 ZNF37A BPHL PPP5D1P TTC16 RPL5P20 RPL23P4 TPGS1 PSMD7P1 RP11-113C12.2 SFXN2
TAF1L AP000797.2 AC006509.4 RND3 ZIM3 NIM1K IGBP1P1 PMCHL1 CRYZL1 CTC-398G3.2 CEACAM1 RP11-368M16.6 CCL22 CTA-246H3.11 RP4-613B23.5 VNN2 BEAN1 CSTL1 DPY19L1P1 PHF21A TRIM58 GFI1B ZNF620 ACP7 SRP19
KCNE3 NPY6RP CTD-3105H18.18 DUSP19 TYW1B SGSM1 ZNF829 ZC3H12D DNAAF1 MACROD2 SCIMP TMEM213 LMBR1L P2RX7 FFAR4 PCDHA9 CYP2B7P CDH17 PLA2G4C SLC34A2 FCAR CFAP74 ATP6V0D2 MPIG6B CYP27C1
RP11-44F14.1 PTCHD1 VPS37B MATK SLC9B1 CGA CBR4 M1AP FAM86C2P MSANTD1 RP11-392P7.1 MFSD2B CCDC27 SCN11A PDE6B CYP17A1 LIX1 TDRD12 SLC22A20P RPSAP36 TTYH1 SPAG4 NSMCE2 SLC47A1 TRIM73
C1orf167 DFFA ZNF626 REX1BD LACTB CFAP97D1 HTR1D MYLK3 ST18 AC110926.4 HAMP SLC35D4 INO80C SARNP RP3-329A5.1 KCNG4 KIR3DX1 CSNK1A1 RPL5P23 TRPV3 ASB18 CEACAM22P ABHD1 SLC13A5 NIBAN3
CAMK2D ACER3 AC009303.3 ATG10 HERC2P5 C12orf60 DFFB TCF23 OTUD6A PLA2G2D GPR12 HERC2P8 C2orf81 NPHS1 RPL24P4 CD84 SEC14L4 RP11-486A14.1 CTD-3193K9.1 H3P16 RP11-307A17.2 PDP2 ZNF674 IPO5P1 CCDC88B
IL10 CFAP69 UBXN1 RASGRP4 SLC68A1 CFAP107 YWHAQP5 RBM28 TRAPPC2 MTCO3P21 MDS2 CAPZA1 HSD11B1L SYT5 LSM12 TBC1D27P ACOXL RP11-566K19.12 SLC15A1 SLFN12L ZNF843 CTCFL CNBD2 IKZF3 RP11-266L9.1
EGFL8 AC156455.2 CXCL16 TECRL KLHL35 AC074019.2 AL353898.1 CACNG8 SERPINA10 RASGEF1A PINLYP GGT6 PTPN7 ZFP14 SDR42E1 ADIPOQ COL9A1 PDE6A MYCBPAP PLEKHD1 RSPH10B2 RP11-111F16.2 POTEI LRG1 CFAP221
FUT1 RP3-521E19.3 CTB-152G17.5 FNIP1 PAEP FAM221A ANKRD45 SLC35E4 AIRE RP11-339B9.1 RSPH10B HSPA8P7 STAP2 CR1 MRPS31P5 RASSF6 TMEM256 CHP1 DNAJC14 SNX29P2 SCN3B MZB1 SIDT1 ZBTB8B C5AR1
MEFV CYP4B1 UNC13C DGKB LILRA2 IYD PRR19 NPAP1 ESR2 TULP3 XPNPEP3 RP11-58E21.1 CCL28 ZNF169 FRRS1L FBXO24 WNT9B POTEC STMND1 CFAP418 GRM7 RP11-52B19.10 NOS1 MIDEAS PMFBP1
KCNH6 MTPAP ZDHHC8BP C6orf62 ACSM2A IFT20 TBL1XR1 MDM4 NLRP12 TMEM145 HLA-DQB1 SLC14A2 CYP4F62P SPATA1 MEIS1 NYAP2 ZNF665 RP11-484L7.2 SERPINB10 SPN GABRG3 DRC3 TNFRSF9 RP1L1 HYAL4
TMEM105 CTD-2521M24.4 PHYHD1 NR1I3 FCRL2 PSPN ZNF713 HTATIP2 MYO1F AP002962.1 SFTPB SULT2A1 PCMTD2 ANXA13 LYL1 SRSF6 CYP8B1 LETM2 MIER1 CCDC198 SMYD4 VAV1 PTEN GNG7 PCDHB11
